# Norrin signaling pathway

Organism: Macaca mulatta
Source: Gene Ontology annotations
Aspect: biological process
Evidence codes: IBA biological aspect of ancestor; IEA electronic annotation

The series of molecular signals initiated by binding of the cysteine knot protein Norrin to a Frizzled 4 (Fzd4) family receptor on the surface of the target cell and ending with a change in cell state.

Genes annotated directly (3):
- FZD4 (frizzled class receptor 4): involved in, IEA
- NDP (norrin cystine knot growth factor NDP): involved in, IBA; IEA
- LRP5 (LDL receptor related protein 5): involved in, IEA

Identifier: GO:0110135
Parent terms: is a cell surface receptor signaling pathway
